hsa-miR-3925-5p
Homo sapiens, Harmonizome dataset TargetScan Predicted Conserved microRNA Targets

Link: http://www.targetscan.org/cgi-bin/targetscan/vert_70/targetscan.cgi?mirg=hsa-miR-3925-5p
Set type: microRNA
Association: target gene-microRNA associations predicted using conserved miRNA seed sequences
Measurement: association by computational motif search

Genes (254):
TSC22D1, ARNT2, IL6, GDNF, PBX1, DLX1, SCAI, EIF1B, NOVA1, STRBP, TRMT1L, TMEM167A, SYNJ1, WNT3, SGCB, PCDH1, GRID1, EIF4A2, ARMCX5-GPRASP2, ZC3H4, BTRC, TFCP2L1, GPRASP2, SCYL3, E2F3,
DEDD, LSM12, FBXO3, USP25, PDIA3, RHOBTB3, KDELR1, SKP1, AFF1, ZC3H6, KIF24, JAZF1, ZNF704, LRRTM2, STK10, MCM8, RERE, KLHL24, SFMBT1, FNBP1L, IL13RA1, SMG7, GNL1, PPP1R9A, SVIL,
CSRNP2, MCFD2, SHISA5, DUSP7, ATP8B2, BDNF, KAT7, TANC2, RBM25, IGFBP5, RAD54L, ADARB1, SAMD4B, SNIP1, EXPH5, EML4, DDX24, NFAT5, SPIN1, S100PBP, KLHL29, FAM131C, CBX5, CA2, ARMH3,
SYT9, PRRC2C, CA12, PTGER3, CAMK1G, GLYATL3, HDAC4, AFDN, APBB2, ARF5, CLCN5, DCUN1D4, UNC5D, BCL11A, NFE2L1, DOP1B, DYNLL2, ASF1A, SBK1, PRICKLE2, SART3, ZNRF3, MAOA, SSR3, GLI3,
ARL5A, GNG2, IFNK, ACSL6, SLC7A14, SAMD12, PARP8, NCOA7, TNRC6A, SLC6A6, FBXO28, CDK12, SLC38A1, CHRDL1, EPCIP, PATZ1, SHISA6, G3BP2, YIPF5, RIC8B, CAPRIN1, STAG2, XKR6, ZNF629, CLK4,
CELF3, ZNF532, ATP5MC1, RAB39B, TCEANC2, LRRC8E, SLC71A1, NUS1, NRIP2, HTRA3, GAL3ST4, SETD7, DDX5, TJP1, ZFHX4, SOX9, GALNT10, BAHCC1, BHLHE40, PPP4R4, BCL6B, RUNX1T1, WSB2, GAPVD1, CFTR,
DNAJC16, KHDRBS2, YAF2, SRSF3, NISCH, SLC20A1, JCHAIN, ST8SIA1, FOXO3, SLC16A14, FLT3, DACT3, SHC3, KCNA1, FZD3, ANO1, ENOX2, ELMOD1, ZNF592, ELAVL1, PBX2, BEND4, LRRC15, SEMA3F, FRYL,
MED13L, NRP2, ZHX3, SLC35F1, NKAIN1, SUPT16H, FEM1C, ANKH, SPRY3, RRP15, FBXO45, FAM222B, BCL7A, FRS2, JPH4, TMEM151B, EFNB1, ST7L, NPAS4, SLC25A36, ADCY5, ZC3H12B, POLR2F, FOXP1, MAPT,
CSRNP3, RNF169, REPS2, SLCO3A1, PDPK1, FAM234B, RBM17, NUAK1, CTDSPL2, ST8SIA4, PHLPP2, YWHAZ, CLCN4, NTRK3, KMT2D, PRRT2, ZNF148, YEATS2, ITPRIPL2, FRMPD4, DRP2, KCMF1, TSPAN11, CAMK2D, DDHD1,
PTPRB, LUC7L3, RIMS3, GRHL2, CDC27, QKI, MTDH, SP6, ZIC1, DIP2B, C1orf21, HIF1AN, SH3TC2, ARFGEF2, CYTH1, SESTD1, RAB15, FBXL18, APBA1, HIC2, PURB, PLEKHM3, TOR1AIP2, IL17RD, GPR173,
UNC5C, SMAD2, CNOT6L, PAPPA
